Compound: TRIAPINE
Species: Homo sapiens
Database: DGIdb

Targets (4):
- RRM1 (ribonucleotide reductase catalytic subunit M1): inhibitor; ChEMBL
- RRM2B (ribonucleotide reductase regulatory TP53 inducible subunit M2B): inhibitor; ChEMBL
- RRM2 (ribonucleotide reductase regulatory subunit M2): inhibitor; TALC, TTD, TdgClinicalTrial
- G6PD (glucose-6-phosphate dehydrogenase): PharmGKB
